Organism: Homo sapiens
Source: Probes & Drugs

Targets (5):
- ALDH1A1 (aldehyde dehydrogenase 1 family member A1): biochemical pActivity 4.4
- FTL (ferritin light chain): biochemical pActivity 4.3
- HPGD (15-hydroxyprostaglandin dehydrogenase): biochemical pActivity 4.65
- KDM4E (lysine demethylase 4E): biochemical pActivity 5.2
- TDP1 (tyrosyl-DNA phosphodiesterase 1): biochemical pActivity 4.5

Compound: NAPHTHYLOXYACETIC ACID
